Organism: Saccharomyces cerevisiae
Source: YeastEnrichr library GO Cellular Component 2018
Set type: genes annotated to a Gene Ontology cellular component

Genes (48):
- CKS1 (cyclin-dependent protein kinase regulatory subunit CKS1)
- APC11 (anaphase promoting complex subunit 11)
- CDC53 (cullin CDC53)
- RTT107 (Rtt107p)
- PRP46 (mRNA splicing protein PRP46)
- DOC1 (anaphase promoting complex subunit DOC1)
- CDC27 (anaphase promoting complex subunit CDC27)
- CUL3 (cullin CUL3)
- RTT101 (cullin RTT101)
- UCC1 (Ucc1p)
- CDC34 (SCF E2 ubiquitin-protein ligase catalytic subunit CDC34)
- MET30 (ubiquitin-binding SDF ubiquitin ligase complex subunit MET30)
- HRT1 (SCF ubiquitin ligase complex subunit HRT1)
- HRT3 (SCF ubiquitin ligase complex subunit HRT3)
- PFU1 (Pfu1p)
- DIA2 (DNA-binding SCF ubiquitin ligase subunit DIA2)
- APC5 (anaphase promoting complex subunit 5)
- MDM30 (SCF ubiquitin ligase complex subunit MDM30)
- MMS22 (Mms22p)
- UFO1 (SCF ubiquitin ligase complex subunit UFO1)
- MND2 (Mnd2p)
- MMS1 (Mms1p)
- CDC16 (anaphase promoting complex subunit CDC16)
- AMA1 (Ama1p)
- LUG1 (Lug1p)
- GRR1 (SCF ubiquitin ligase complex subunit GRR1)
- CDC26 (anaphase promoting complex subunit CDC26)
- SAF1 (SCF ubiquitin ligase complex subunit SAF1)
- DAS1 (SCF ubiquitin ligase complex subunit DAS1)
- SKP1 (SCF ubiquitin ligase subunit SKP1)
- APC1 (anaphase promoting complex subunit 1)
- APC4 (anaphase promoting complex subunit 4)
- ELA1 (elongin A)
- APC2 (anaphase promoting complex subunit 2)
- YDR131C (uncharacterized protein)
- CDC4 (SCF ubiquitin ligase complex subunit CDC4)
- ELC1 (elongin C)
- RAD7 (UV-damaged DNA-binding protein RAD7)
- SOF1 (rRNA-processing protein SOF1)
- RAD16 (DNA repair protein RAD16)
- SWM1 (Swm1p)
- APC9 (anaphase promoting complex subunit 9)
- MFB1 (Mfb1p)
- CDH1 (Cdh1p)
- CDC20 (ubiquitin-protein transferase activating protein CDC20)
- AMN1 (Amn1p)
- SKP2 (putative SCF ubiquitin ligase complex subunit SKP2)
- CDC23 (anaphase promoting complex subunit CDC23)

Set: cullin-RING ubiquitin ligase complex (GO:0031461)
